glyoxylate reductase (NADPH) activity
Bos taurus, Gene Ontology annotations

Catalysis of the reaction: glycolate + NADP+ = glyoxylate + NADPH + H+.

Identifier: GO:0030267
Parent terms: is a glyoxylate reductase activity
Aspect: molecular function
Evidence codes: IBA biological aspect of ancestor

Genes annotated directly (2):
- GRHPR (glyoxylate and hydroxypyruvate reductase): enables, IBA
- LOC515578 (uncharacterized LOC515578): enables, IBA
